GO term: Golgi apparatus (part 1 of 3)
Species: Arabidopsis thaliana
Database: Gene Ontology annotations
Description: A membrane-bound cytoplasmic organelle of the endomembrane system that further processes the core oligosaccharides (e.g. N-glycans) added to proteins in the endoplasmic reticulum and packages them into membrane-bound vesicles. The Golgi apparatus operates at the intersection of the secretory, lysosomal, and endocytic pathways.
Identifier: GO:0005794
Synonyms: Golgi complex
Parent terms: is a intracellular membrane-bounded organelle; part of cytoplasm; part of endomembrane system
Child terms with annotated genes: Golgi membrane (493); GARP complex (6); Golgi lumen (1); cis-Golgi network (20); COG complex (16); COPI vesicle coat (15); clathrin coat of trans-Golgi network vesicle (13); Ric1-Rgp1 guanyl-nucleotide exchange factor complex (3); Golgi apparatus subcompartment (420); TRAPPII protein complex (8); TRAPPIII protein complex (4)
Aspect: cellular component
Evidence codes: EXP inferred from experiment; HDA high-throughput direct assay; IBA biological aspect of ancestor; IC inferred by curator; IDA direct assay; IEA electronic annotation; IPI physical interaction; ISM sequence model; ISS sequence or structural similarity; NAS non-traceable author statement; RCA reviewed computational analysis; TAS traceable author statement

Genes annotated directly (714):
- AAPT1: located in, HDA PMID:22430844
- ABCB6: located in, HDA PMID:28887381
- ABCC14: located in, HDA PMID:22430844
- ABCC4: located in, HDA PMID:22430844
- ACA11: located in, HDA PMID:22430844
- ACO2: located in, HDA PMID:22430844; IDA PMID:22430844
- ADL6: located in, IDA PMID:11449048
- ALA2: located in, HDA PMID:22430844; HDA PMID:22923678
- ALA3: located in, HDA PMID:16618929; HDA PMID:22923678
- ALDH3H1: located in, HDA PMID:22430844
- ALIS1: is active in, IBA | located in, IDA PMID:18344284
- ANNAT4: located in, HDA PMID:28887381
- APT1: located in, HDA PMID:22430844
- APT2: located in, HDA PMID:22430844
- APX1: located in, HDA PMID:22430844
- APY1: located in, HDA PMID:22430844; IDA PMID:22430844; IDA PMID:22849572; HDA PMID:22923678; 1 more
- APY2: located in, HDA PMID:16618929; HDA PMID:22430844; IDA PMID:22430844; HDA PMID:22923678; 1 more
- AQI: located in, HDA PMID:22430844
- ARAD1: located in, IDA PMID:22270560; HDA PMID:22430844; HDA PMID:22923678; ISM
- ARAD2: located in, IDA PMID:22270560
- ARF1: located in, HDA PMID:22430844; IEA; ISM
- ARF1A1C: located in, EXP PMID:11090220; EXP PMID:15659621; HDA PMID:22430844; IDA PMID:24369434; 2 more
- ARFA1B: located in, HDA PMID:22430844; IEA; ISM
- ARFA1D: located in, HDA PMID:22430844; IEA; ISM
- ARFA1E: located in, HDA PMID:22430844; IEA; ISM
- ARFA1F: located in, HDA PMID:22430844; IEA; ISM
- ARFD1B: colocalizes with, IDA PMID:35876822 | located in, IEA; ISM
- ARLA1C: located in, HDA PMID:22430844
- AT-P4H-1: located in, HDA PMID:22430844
- AT1G01980: located in, HDA PMID:22430844
- AT1G03220 (Eukaryotic aspartyl protease family protein): located in, HDA PMID:22430844
- AT1G03230: located in, HDA PMID:22430844
- AT1G04430: located in, HDA PMID:16618929; HDA PMID:22430844; HDA PMID:22923678; HDA PMID:25122472
- AT1G04910: located in, HDA PMID:16618929; HDA PMID:22430844; HDA PMID:22923678
- AT1G05070: located in, HDA PMID:16618929; HDA PMID:22923678
- AT1G05150: located in, HDA PMID:22923678
- AT1G05170: located in, IDA PMID:24905498; IDA PMID:35289007; ISM
- AT1G05670: located in, IDA PMID:24905498
- AT1G06890: located in, HDA PMID:16618929; HDA PMID:22923678; HDA PMID:25122472; IDA PMID:25804536
- AT1G07750: located in, HDA PMID:22430844
- AT1G08040: located in, HDA PMID:22923678
- AT1G09310: located in, IDA PMID:34496091
- AT1G09330: located in, HDA PMID:22430844; HDA PMID:22923678; HDA PMID:25122472; IEA
- AT1G11090: located in, HDA PMID:22430844; IDA PMID:26932457
- AT1G11940: located in, HDA PMID:22430844
- AT1G14040: located in, IDA PMID:24420568
- AT1G14670: located in, HDA PMID:16618929; HDA PMID:22430844; HDA PMID:22923678; HDA PMID:25122472
- AT1G16560: located in, IDA PMID:35222477
- AT1G19430 (S-adenosyl-L-methionine-dependent methyltransferases superfamily protein): located in, HDA PMID:16618929; HDA PMID:22923678
- AT1G19710: located in, HDA PMID:16618929; HDA PMID:22923678
- AT1G20270: located in, HDA PMID:22923678; HDA PMID:25122472
- AT1G21070: located in, HDA PMID:22430844; IDA PMID:25053812
- AT1G21080: located in, HDA PMID:22430844
- AT1G21480 (Exostosin family protein): located in, HDA PMID:16618929; HDA PMID:22430844; HDA PMID:22923678
- AT1G22870: colocalizes with, IDA PMID:28751315; ISS PMID:28751315 | located in, IEA
- AT1G23410: located in, HDA PMID:22430844
- AT1G25570: located in, HDA PMID:22430844; HDA PMID:22923678; HDA PMID:25122472
- AT1G26850: located in, HDA PMID:16618929; HDA PMID:22430844; HDA PMID:22923678; HDA PMID:25122472
- AT1G26940: located in, HDA PMID:22923678
- AT1G27120: located in, IDA PMID:26690932; ISM
- AT1G27200: located in, HDA PMID:22430844; IDA PMID:22430844
- AT1G27300: located in, HDA PMID:22923678
- AT1G27930: is active in, IBA | located in, HDA PMID:22430844; HDA PMID:22923678; HDA PMID:25122472; IDA PMID:31245760
- AT1G28240: is active in, IBA | located in, IDA PMID:30228108
- AT1G29060: located in, IDA PMID:25689889; ISM
- AT1G29310: located in, HDA PMID:22430844
- AT1G29470: located in, HDA PMID:16618929; HDA PMID:22430844; HDA PMID:22923678; HDA PMID:25122472
- AT1G29790 (S-adenosyl-L-methionine-dependent methyltransferases superfamily protein): located in, HDA PMID:16618929; HDA PMID:22430844; HDA PMID:22923678; HDA PMID:25122472
- AT1G29880: located in, HDA PMID:22923678
- AT1G31130: located in, HDA PMID:22430844; HDA PMID:22923678; HDA PMID:25122472
- AT1G31780 (oligomeric golgi complex subunit): located in, IDA PMID:32499114; ISM
- AT1G31850: located in, HDA PMID:16618929; HDA PMID:22430844; HDA PMID:22923678; HDA PMID:25122472
- AT1G32090 (early-responsive to dehydration stress protein (ERD4)): located in, HDA PMID:22430844
- AT1G34020: located in, IDA PMID:25053812
- AT1G36050: located in, HDA PMID:22430844
- AT1G43910: located in, HDA PMID:22430844
- AT1G44130: located in, HDA PMID:22430844
- AT1G47640: located in, HDA PMID:22430844
- AT1G48230: located in, HDA PMID:22923678
- AT1G51540: located in, HDA PMID:16618929; HDA PMID:22923678
- AT1G51570: located in, IDA PMID:29742441
- AT1G52780: located in, HDA PMID:22923678; HDA PMID:25122472
- AT1G53290: located in, HDA PMID:22430844; ISM
- AT1G53710: located in, HDA PMID:22923678
- AT1G61670: located in, HDA PMID:22430844; HDA PMID:25122472; ISM
- AT1G61850: located in, IDA PMID:24433169
- AT1G62305 (Core-2/I-branching beta-1,6-N-acetylglucosaminyltransferase family protein): located in, HDA PMID:22430844
- AT1G62330: located in, HDA PMID:22430844; HDA PMID:22923678
- AT1G63010: located in, HDA PMID:22430844
- AT1G63420: located in, HDA PMID:22923678
- AT1G64385: located in, HDA PMID:22923678
- AT1G64650: located in, HDA PMID:22430844; HDA PMID:22923678; HDA PMID:25122472
- AT1G64880: located in, HDA PMID:16618929; HDA PMID:22923678
- AT1G65484: located in, IDA PMID:31001913; IEA
- AT1G65820: located in, HDA PMID:22430844
- AT1G66180: located in, HDA PMID:22430844
- AT1G67330: is active in, IBA | located in, HDA PMID:22923678
- AT1G70630 (Nucleotide-diphospho-sugar transferase family protein): is active in, IBA | located in, IDA PMID:23396039
- AT1G70770: located in, HDA PMID:22430844
- AT1G71070: is active in, IBA | located in, HDA PMID:22430844
- AT1G71410: colocalizes with, IDA PMID:28751315 | located in, IEA
- AT1G71870: located in, IDA PMID:31245687
- AT1G71940: located in, HDA PMID:22430844
- AT1G72480: is active in, IBA | located in, HDA PMID:16618929; HDA PMID:22430844
- AT1G74800: located in, HDA PMID:22923678; IDA PMID:25974423; ISM
- AT1G75420: located in, HDA PMID:22923678
- AT1G76270: located in, HDA PMID:16618929; HDA PMID:22923678
- AT1G76670: located in, IDA PMID:25053812
- AT1G77370: located in, HDA PMID:22430844
- AT1G77610: located in, HDA PMID:22430844
- AT1G77810: located in, IDA PMID:18548197; ISM
- AT1G78830: located in, HDA PMID:22430844
- AT1G78850: located in, HDA PMID:22430844
- AT2G01070: is active in, IBA | located in, HDA PMID:22430844; ISM
- AT2G01480: is active in, IBA | located in, IDA PMID:27317803
- AT2G01970: located in, HDA PMID:16618929; HDA PMID:22430844; HDA PMID:22923678; HDA PMID:25122472
- AT2G03240: located in, HDA PMID:22923678
- AT2G03510: located in, HDA PMID:22430844
- AT2G04280 (calcium ion-binding protein): located in, HDA PMID:22430844; HDA PMID:22923678; HDA PMID:25122472
- AT2G04620: is active in, IBA | located in, IDA PMID:25732056; IPI with AT3G12100 PMID:25732056; ISM
- AT2G05920: located in, HDA PMID:22430844
- AT2G14255: located in, HDA PMID:22430844
- AT2G15730: located in, HDA PMID:22430844
- AT2G15900: located in, HDA PMID:22430844
- AT2G16530: located in, HDA PMID:22430844
- AT2G18840: located in, HDA PMID:22430844; IEA
- AT2G21160 (Translocon-associated protein (TRAP), alpha subunit): located in, HDA PMID:22430844
- AT2G22795 (uncharacterized protein): located in, HDA PMID:22430844; HDA PMID:22923678
- AT2G22900: located in, HDA PMID:16618929; HDA PMID:22923678; IDA PMID:26220953; ISM
- AT2G24170: located in, HDA PMID:22430844
- AT2G25520: located in, HDA PMID:22923678
- AT2G26100 (Galactosyltransferase family protein): located in, HDA PMID:22430844; ISM
- AT2G26680: located in, HDA PMID:22430844
- AT2G28310 (trimethylguanosine synthase (DUF707)): located in, HDA PMID:22430844; HDA PMID:22923678
- AT2G28315: located in, IDA PMID:25804536
- AT2G29040: located in, IDA PMID:34821984; ISM
- AT2G30460: located in, IDA PMID:25804536
- AT2G32580: is active in, IDA PMID:34015094 | located in, HDA PMID:22430844
- AT2G34300: located in, HDA PMID:16618929; HDA PMID:22430844; HDA PMID:22923678; HDA PMID:25122472
- AT2G38550: located in, HDA PMID:28887381
- AT2G38840: located in, HDA PMID:22430844; HDA PMID:22923678
- AT2G39110 (Protein kinase superfamily protein): located in, HDA PMID:28887381
- AT2G39360: located in, HDA PMID:28887381
- AT2G39390: located in, HDA PMID:28887381
- AT2G39400: located in, IDA PMID:26932457
- AT2G39410: located in, IDA PMID:26932457
- AT2G39420: located in, IDA PMID:26932457
- AT2G39750: located in, HDA PMID:22923678
- AT2G39795: located in, HDA PMID:28887381
- AT2G40010: located in, HDA PMID:28887381
- AT2G40070: located in, HDA PMID:28887381
- AT2G40280: located in, HDA PMID:16618929; HDA PMID:22923678; HDA PMID:25122472
- AT2G40290: located in, HDA PMID:28887381
- AT2G40510: located in, HDA PMID:28887381
- AT2G40600: located in, HDA PMID:28887381
- AT2G41150: located in, HDA PMID:22923678
- AT2G41770: located in, HDA PMID:22430844; HDA PMID:22923678; HDA PMID:25122472; IDA PMID:27277162
- AT2G43160: located in, IDA PMID:17277094; IEA
- AT2G44060: located in, HDA PMID:22430844
- AT2G47320: located in, HDA PMID:22430844
- AT2G47710: located in, HDA PMID:22430844
- AT3G03210: is active in, IBA | located in, IDA PMID:25681330
- AT3G04830: located in, HDA PMID:22430844
- AT3G05280: located in, HDA PMID:22430844; HDA PMID:25122472; IEA
- AT3G05320: colocalizes with, IDA PMID:29467178; IBA
- AT3G06440 (Galactosyltransferase family protein): located in, IDA PMID:26690932; ISM
- AT3G07950: located in, HDA PMID:22430844; HDA PMID:25122472
- AT3G08530: located in, HDA PMID:22430844
- AT3G09440: located in, HDA PMID:22430844
- AT3G10320: located in, IDA PMID:26482889
- AT3G11130: located in, HDA PMID:22430844
- AT3G11320: located in, HDA PMID:22430844; IDA PMID:22430844
- AT3G12030: located in, HDA PMID:22430844
- AT3G14960: located in, HDA PMID:22430844; ISM
- AT3G15940: located in, HDA PMID:22430844
- AT3G16200: located in, HDA PMID:16618929; HDA PMID:22430844; HDA PMID:22923678
- AT3G17430: located in, HDA PMID:22430844
- AT3G22845: is active in, IBA | located in, HDA PMID:22430844; IEA
- AT3G23300 (S-adenosyl-L-methionine-dependent methyltransferases superfamily protein): located in, HDA PMID:16618929; HDA PMID:22430844; HDA PMID:22923678; HDA PMID:25122472
- AT3G23750: located in, HDA PMID:22430844
- AT3G24040: is active in, IBA | located in, HDA PMID:22430844
- AT3G26370: located in, HDA PMID:16618929; HDA PMID:22430844; HDA PMID:22923678; IDA PMID:27091363
- AT3G26440: located in, HDA PMID:22430844
- AT3G27220: located in, HDA PMID:16618929; HDA PMID:22430844; HDA PMID:22923678; HDA PMID:25122472
- AT3G27230: located in, HDA PMID:16618929; HDA PMID:22430844; HDA PMID:22923678; HDA PMID:25122472
- AT3G28430: colocalizes with, IDA PMID:25116949
- AT3G28480: located in, HDA PMID:16618929; HDA PMID:22430844; HDA PMID:22923678; HDA PMID:25122472
- AT3G28710: located in, HDA PMID:22430844
- AT3G28715: located in, HDA PMID:22430844
- AT3G30300: located in, HDA PMID:22923678
- AT3G42050 (vacuolar ATP synthase subunit H family protein): located in, HDA PMID:22430844
- AT3G44190 (FAD/NAD(P)-binding oxidoreductase family protein): located in, HDA PMID:22430844
- AT3G44330: located in, HDA PMID:22430844
- AT3G47670: located in, HDA PMID:22430844
- AT3G48820: is active in, IBA | located in, HDA PMID:16618929; IDA PMID:19470101; HDA PMID:22430844; HDA PMID:22923678; 1 more
- AT3G49210 (O-acyltransferase (WSD1-like) family protein): located in, IDA PMID:30729606
- AT3G49310: located in, HDA PMID:22430844
- AT3G49720: is active in, IBA | located in, HDA PMID:16618929; HDA PMID:22430844; HDA PMID:22923678; HDA PMID:25122472; 1 more
- AT3G49880: located in, IDA PMID:32493777
- AT3G51050: colocalizes with, IDA PMID:29722827 | located in, HDA PMID:22430844
- AT3G51580: located in, HDA PMID:22430844; HDA PMID:22923678; HDA PMID:25122472
- AT3G55190: located in, IDA PMID:26932457
- AT3G55920: located in, HDA PMID:22430844; HDA PMID:22923678; HDA PMID:25122472
- AT3G56750: located in, HDA PMID:16618929; HDA PMID:22430844; HDA PMID:22923678
- AT3G56820: located in, HDA PMID:22430844; HDA PMID:22923678; HDA PMID:25122472
- AT3G57420: located in, HDA PMID:22430844; IDA PMID:27277162
- AT3G57630: located in, IDA PMID:28358137; ISM
- AT3G58730: located in, HDA PMID:22430844
- AT3G59500: located in, HDA PMID:22430844; IDA PMID:22430844
- AT3G60800 (DHHC-type zinc finger family protein): is active in, IBA | located in, HDA PMID:22430844; IDA PMID:26842807; IEA
- AT3G61480: located in, HDA PMID:22430844
- AT3G62360: located in, HDA PMID:22430844
- AT3G62370: located in, HDA PMID:22430844; HDA PMID:22923678; HDA PMID:25122472
- AT3G66654: located in, HDA PMID:16618929; HDA PMID:22430844; HDA PMID:22923678; HDA PMID:25122472
- AT4G00750 (S-adenosyl-L-methionine-dependent methyltransferases superfamily protein): located in, HDA PMID:16618929; HDA PMID:22430844; HDA PMID:22923678
- AT4G01210: located in, HDA PMID:22923678
- AT4G02620: located in, HDA PMID:22430844
- AT4G09810: located in, IDA PMID:25053812
- AT4G10140: located in, HDA PMID:22430844; HDA PMID:25122472
- AT4G12290: located in, HDA PMID:22923678
- AT4G12650: located in, HDA PMID:16618929; HDA PMID:22430844; HDA PMID:22923678; HDA PMID:25122472
- AT4G14360 (S-adenosyl-L-methionine-dependent methyltransferases superfamily protein): located in, HDA PMID:16618929; HDA PMID:22430844; HDA PMID:22923678
- AT4G14420: located in, HDA PMID:22430844
- AT4G15240: located in, HDA PMID:16618929; ISM
- AT4G15610: located in, HDA PMID:22430844; HDA PMID:22923678; HDA PMID:25122472
- AT4G16650: located in, HDA PMID:16618929; HDA PMID:22430844; HDA PMID:22923678
- AT4G16660: located in, HDA PMID:22430844
- AT4G16695: located in, HDA PMID:22430844
- AT4G16880: located in, IDA PMID:34403491
- AT4G17080: located in, IDA PMID:37097077
- AT4G17140: located in, HDA PMID:22430844
- AT4G17350: colocalizes with, IDA PMID:29982821
- AT4G17430: located in, HDA PMID:16618929; HDA PMID:22430844; HDA PMID:22923678
- AT4G18030: located in, HDA PMID:16618929; HDA PMID:22430844; HDA PMID:22923678; HDA PMID:25122472
- AT4G21060: located in, IDA PMID:23430255; ISM
- AT4G21700: located in, HDA PMID:22923678
- AT4G24330: located in, HDA PMID:22430844
- AT4G26550: located in, HDA PMID:22923678; HDA PMID:25122472
- AT4G26940: located in, IDA PMID:35289007; ISM
- AT4G27720: located in, HDA PMID:22430844; IDA PMID:22430844; HDA PMID:22923678; HDA PMID:25122472
- AT4G30260 (Integral membrane Yip1 family protein): located in, HDA PMID:22430844; HDA PMID:22923678; HDA PMID:25122472; IEA
- AT4G30990: located in, HDA PMID:16618929
- AT4G31340: located in, HDA PMID:22430844
- AT4G31430: located in, HDA PMID:22923678
- AT4G32272: colocalizes with, IDA PMID:30224661
- AT4G32390: located in, HDA PMID:22430844; HDA PMID:22923678
- AT4G33380: located in, HDA PMID:22430844
- AT4G33740: located in, HDA PMID:22430844; HDA PMID:22923678; HDA PMID:25122472
- AT4G33910: is active in, IBA | located in, HDA PMID:22430844; IDA PMID:22430844; IEA
- AT4G34180: located in, HDA PMID:22430844
- AT4G34420: located in, HDA PMID:22430844
- AT4G34960: located in, HDA PMID:16618929; HDA PMID:22430844; HDA PMID:22923678; HDA PMID:25122472
- AT4G35220: located in, HDA PMID:22430844
- AT4G35335: located in, HDA PMID:22430844; HDA PMID:22923678
- AT4G36660 (polyol transporter, putative (DUF1195)): located in, HDA PMID:22430844
- AT4G37690: located in, HDA PMID:16618929; HDA PMID:22923678; HDA PMID:25122472; ISM
- AT4G37820 (uncharacterized protein): located in, HDA PMID:16618929; HDA PMID:22430844; HDA PMID:22923678
- AT4G38040: located in, HDA PMID:22430844; HDA PMID:22923678
- AT4G38500: located in, HDA PMID:16618929; HDA PMID:22430844; HDA PMID:22923678
- AT4G39840: located in, HDA PMID:22923678
- AT5G03700: located in, HDA PMID:22923678; HDA PMID:25122472
- AT5G04060: located in, HDA PMID:16618929; HDA PMID:22923678
- AT5G04160: located in, IDA PMID:28062750
- AT5G04480: located in, HDA PMID:16618929; HDA PMID:22923678; IDA PMID:25442716
- AT5G05820: located in, HDA PMID:22430844
- AT5G06700: is active in, IBA | located in, HDA PMID:22923678
- AT5G08580: located in, HDA PMID:22430844
- AT5G08760: located in, IDA PMID:31001913; IEA
- AT5G11230: located in, HDA PMID:22923678
- AT5G11560: located in, HDA PMID:22430844
- AT5G11650: located in, IDA PMID:26932457
- AT5G11710: located in, IDA PMID:16905657; IEA
- AT5G11730: located in, HDA PMID:22430844; HDA PMID:22923678; HDA PMID:25122472
- AT5G12260: located in, HDA PMID:22923678
- AT5G12350: is active in, IDA PMID:35013279
- AT5G12420: located in, IDA PMID:30729606
- AT5G13500: located in, HDA PMID:22430844; HDA PMID:22923678; IEA
- AT5G14030: located in, HDA PMID:22430844
- AT5G14430: located in, HDA PMID:16618929; HDA PMID:22430844; HDA PMID:22923678
- AT5G14550: located in, IDA PMID:38525472
- AT5G14940: located in, IDA PMID:39844728; IEA
- AT5G14980: located in, IDA PMID:26932457
- AT5G15740: colocalizes with, IDA PMID:30082766
- AT5G16890: located in, HDA PMID:22430844; ISM
- AT5G18900: located in, HDA PMID:22430844
- AT5G19290: located in, IDA PMID:26932457
- AT5G19440: located in, HDA PMID:22430844
- AT5G20080: located in, HDA PMID:22430844
- AT5G20500: located in, HDA PMID:22430844
- AT5G21070: located in, IDA PMID:41157893
- AT5G22140: located in, HDA PMID:22430844
- AT5G23850: located in, HDA PMID:22923678
- AT5G24810: located in, HDA PMID:22430844
- AT5G25100: located in, HDA PMID:16618929; HDA PMID:22430844; HDA PMID:22923678; HDA PMID:25122472
- AT5G25265 (Hyp O-arabinosyltransferase-like protein): located in, HDA PMID:22430844; HDA PMID:22923678; IEA
- AT5G25400 (Nucleotide-sugar transporter family protein): located in, IDA PMID:28373556
- AT5G28350 (Quinoprotein amine dehydrogenase, beta chain-like; RIC1-like guanyl-nucleotide exchange factor): located in, HDA PMID:22430844
- AT5G35160: located in, HDA PMID:16618929; HDA PMID:22430844; HDA PMID:22923678; HDA PMID:25122472
- AT5G35570: located in, HDA PMID:22430844
- AT5G35730: located in, HDA PMID:22430844
- AT5G36290: is active in, IBA | located in, HDA PMID:22430844; IDA PMID:22430844; IDA PMID:32069796
- AT5G36920 (uncharacterized protein): located in, IDA PMID:31001913; IEA
- AT5G37310: located in, HDA PMID:16618929; HDA PMID:22430844; HDA PMID:22923678; HDA PMID:25122472
- AT5G39580: located in, HDA PMID:22430844
- AT5G39990: is active in, IBA | located in, HDA PMID:22430844; IDA PMID:24128328
- AT5G42090: is active in, IBA | located in, HDA PMID:22430844; HDA PMID:22923678; HDA PMID:25122472
- AT5G42420: located in, HDA PMID:22430844; IDA PMID:25053812
- AT5G43100: located in, HDA PMID:22430844; HDA PMID:22923678; HDA PMID:25122472
- AT5G46220 (transmembrane protein (DUF616)): is active in, IBA | located in, IDA PMID:25591940
- AT5G47440: colocalizes with, IDA PMID:29982821
- AT5G49900: located in, HDA PMID:22430844
- AT5G51400: located in, HDA PMID:25122472
- AT5G51570 (SPFH/Band 7/PHB domain-containing membrane-associated protein family): located in, HDA PMID:22430844
- AT5G53340: located in, HDA PMID:22923678; ISM
- AT5G54830: located in, HDA PMID:22923678; HDA PMID:25122472
- AT5G58100 (uncharacterized protein): located in, HDA PMID:22430844
- AT5G60460: located in, HDA PMID:22430844
- AT5G61240: located in, HDA PMID:16618929; HDA PMID:22430844; HDA PMID:22923678; HDA PMID:25122472
- AT5G62130: located in, IDA PMID:35222477; ISM
- AT5G62620: located in, IDA PMID:26690932; ISM
- AT5G64030: located in, HDA PMID:16618929; HDA PMID:22430844; HDA PMID:22923678; HDA PMID:25122472
- AT5G66120: located in, HDA PMID:22923678
- AT5G67540: located in, HDA PMID:22430844; IDA PMID:32493777
- ATBET12: located in, IDA; IEA; ISM
- AtCDC48B: located in, HDA PMID:22430844
- AtCDC48C: located in, HDA PMID:22430844
- ATCES1: located in, HDA PMID:22430844; IDA PMID:25619405
- ATCSLC08: is active in, IBA | located in, ISS; ISM
- ATERDJ2A: located in, HDA PMID:22430844
- ATRER1A: located in, IDA PMID:8589449
- ATSAC1: located in, IDA PMID:15805481; IEA
- AUD1: located in, HDA PMID:22430844; HDA PMID:22923678; HDA PMID:25122472; IDA PMID:27179920; 2 more
- AUX1: located in, IDA PMID:17114355
- AVP1: located in, HDA PMID:22430844
- BGLU12: located in, HDA PMID:22430844
- BGLU13: located in, HDA PMID:22430844
- BGLU15: located in, HDA PMID:22430844
- BIK1: located in, HDA PMID:28887381
- BIP1: located in, HDA PMID:22430844
- BS14A: located in, IDA; IEA; ISM
- BTI2: located in, HDA PMID:22430844
- C4H: located in, HDA PMID:22430844
- Cand7: is active in, IDA PMID:33878345; IBA
- CASP: located in, IDA PMID:16028120; HDA PMID:22923678; ISM
- CCC1: located in, HDA PMID:22923678; HDA PMID:25122472
- CCD1: located in, HDA PMID:22430844
- CCR1: located in, HDA PMID:22430844
- CDC48: located in, HDA PMID:22430844
- CEL3: located in, HDA PMID:22430844
- CEL5 (cellulase 5): located in, HDA PMID:22430844
- CESA1: located in, HDA PMID:16618929; HDA PMID:22430844; HDA PMID:22923678; HDA PMID:25122472
- CESA6 (cellulose synthase 6): located in, IDA PMID:16627697
- CEV1: located in, HDA PMID:16618929; HDA PMID:22430844; HDA PMID:22923678; HDA PMID:25122472; 1 more
- CGL1: is active in, IBA | located in, IC PMID:10441510; HDA PMID:16618929; IDA PMID:18768906; HDA PMID:22430844; 3 more
- CGR3: is active in, IBA | located in, IDA PMID:21422118; HDA PMID:22923678; IDA PMID:25704846
- CIPK25: located in, IDA PMID:37899482
- CLC-F: is active in, IBA | located in, IDA PMID:17872921; HDA PMID:22430844
- CLC2: located in, HDA PMID:28887381
- COBL2: located in, HDA PMID:22430844
- COBL7: located in, HDA PMID:16618929; HDA PMID:22430844; HDA PMID:22923678; HDA PMID:25122472
- COPT5: located in, HDA PMID:22430844
- COV1: located in, HDA PMID:22430844
- CSI1: located in, IDA PMID:22294619; IEA
- CSLA02: is active in, IBA | located in, HDA PMID:22430844; IDA PMID:24569843; HDA PMID:25122472; ISM
- CSLC04: is active in, IBA | located in, HDA PMID:22430844; HDA PMID:22923678; ISM
- CSLC12: is active in, IBA | located in, ISS; ISM
- CSLC5 (Cellulose-synthase-like C5): is active in, IBA | located in, ISS; ISM
- CSLC6 (Cellulose-synthase-like C6): is active in, IBA | located in, HDA PMID:16618929; HDA PMID:22430844; HDA PMID:22923678; ISM
- CSLD2: located in, HDA PMID:16618929; IDA PMID:18768911; HDA PMID:22923678; ISM
- CSLD3: located in, HDA PMID:16618929; HDA PMID:22923678; ISM
- CSLD4: located in, IDA PMID:18768911; ISM
- CSLD5 (cellulose synthase-like D5): located in, IDA PMID:17892446; IDA PMID:24905498; ISM
- CYB-1: located in, HDA PMID:22430844
- CYP51G1: located in, HDA PMID:22430844
